Organism: Homo sapiens
Source: Rat Genome Database disease ontology annotations
Evidence codes: IAGP association of genotype and phenotype

Genes annotated directly (1):
- GNAI2 (G protein subunit alpha i2): IAGP from ClinVar

Disease: Ovarian Granulosa Cell Tumor
This is a granulosa-stromal cell tumor that arises from the ovary. It is characterized by the presence of granulosa cells that comprise at least ten percent of the cellular population. The granulosa cells are often found in a background that contains theca and fibrous cells. There are two major subtypes recognized, adult and juvenile granulosa cell tumor. Clinically, patients may present with an abdominal mass. Symptoms depend on the patient's age. The most important indicator of prognosis is tumor stage. Age over forty years at the time of the initial diagnosis, large tumor size, bilaterality, cellular atypia, and increased mitotic activity are factors indicating a potentially aggressive clinical course and relative poor prognosis.
Identifier: DOID:9002365
Parent terms: is a Ovarian Neoplasms
